Organism: Homo sapiens
Source: TargetScanHuman 8.0
Method: default predictions from seed matches in 3' UTRs; a lower score predicts stronger repression

Cumulative weighted context++ score -0.4 or lower (39):
AKIRIN2, AP1S2, APLP2, ARL15, ATP5MC3, CAMK2D, CCT5, CDH20, CSRNP2, DENR, DPY30, EBF1, EIF4G2, ELOVL5, FMR1, GDE1, GDF10, GPR37, H2AZ2, HOXB2, HTR7, KBTBD2, KIF13A, LRFN5, MEIS2,
MORN4, NDRG2, NR5A2, PIEZO1, RNF11, SCAPER, SRSF4, TBX1, TGIF1, TMED10, TMF1, TPD52, USP6NL, ZBTB34

Score from -0.4 to -0.2 (108):
- TNPO1 (transportin 1)
- SCHIP1 (schwannomin interacting protein 1)
- LRP12 (LDL receptor related protein 12)
- PURA (purine rich element binding protein A)
- DCBLD2 (discoidin, CUB and LCCL domain containing 2)
- KPNA4 (karyopherin subunit alpha 4)
- LCOR (ligand dependent nuclear receptor corepressor)
- PRP4K (pre-mRNA processing factor kinase PRP4K)
- SEPTIN11 (septin 11)
- UHMK1 (U2AF homology motif kinase 1)
- UBE2F (ubiquitin conjugating enzyme E2 F (putative))
- YWHAG (tyrosine 3-monooxygenase/tryptophan 5-monooxygenase activation protein gamma)
- FZD3 (frizzled class receptor 3)
- PPARGC1B (PPARG coactivator 1 beta)
- ELOC (elongin C)
- PITPNA (phosphatidylinositol transfer protein alpha)
- PMP22 (peripheral myelin protein 22)
- ZC3H12A (zinc finger CCCH-type containing 12A)
- YWHAQ (tyrosine 3-monooxygenase/tryptophan 5-monooxygenase activation protein theta)
- KLHL23 (kelch like family member 23)
- ARX (aristaless related homeobox)
- DDIT4 (DNA damage inducible transcript 4)
- FBXO28 (F-box protein 28)
- TFEC (transcription factor EC)
- MBNL1 (muscleblind like splicing regulator 1)
- ERN1 (endoplasmic reticulum to nucleus signaling 1)
- ZEB1 (zinc finger E-box binding homeobox 1)
- AJAP1 (adherens junctions associated protein 1)
- RASGRF1 (Ras protein specific guanine nucleotide releasing factor 1)
- TMEM132D (transmembrane protein 132D)
- REV1 (REV1 DNA directed polymerase)
- LRCH2 (leucine rich repeats and calponin homology domain containing 2)
- PTPRU (protein tyrosine phosphatase receptor type U)
- IQCJ-SCHIP1 (IQCJ-SCHIP1 readthrough)
- SLC25A3 (solute carrier family 25 member 3)
- JDP2 (Jun dimerization protein 2)
- ADGRG1 (adhesion G protein-coupled receptor G1)
- SSX2IP (SSX family member 2 interacting protein)
- PGGT1B (protein geranylgeranyltransferase type I subunit beta)
- GOT2 (glutamic-oxaloacetic transaminase 2)
- BAZ2B (bromodomain adjacent to zinc finger domain 2B)
- PTAR1 (protein prenyltransferase alpha subunit repeat containing 1)
- JUN (Jun proto-oncogene, AP-1 transcription factor subunit)
- HDX (highly divergent homeobox)
- PBXIP1 (PBX homeobox interacting protein 1)
- RASGEF1B (RasGEF domain family member 1B)
- NECTIN3 (nectin cell adhesion molecule 3)
- TMPO (thymopoietin)
- PSPH (phosphoserine phosphatase)
- DUSP19 (dual specificity phosphatase 19)
- KMT5A (lysine methyltransferase 5A)
- WDR47 (WD repeat domain 47)
- ETS1 (ETS proto-oncogene 1, transcription factor)
- PFDN6 (prefoldin subunit 6)
- NDRG4 (NDRG family member 4)
- PRDM16 (PR/SET domain 16)
- PCDH10 (protocadherin 10)
- SPOCK1 (SPARC (osteonectin), cwcv and kazal like domains proteoglycan 1)
- EMP2 (epithelial membrane protein 2)
- TCF4 (transcription factor 4)
- LRRN3 (leucine rich repeat neuronal 3)
- NME7 (NME/NM23 family member 7)
- RFX7 (regulatory factor X7)
- IDE (insulin degrading enzyme)
- KLHL28 (kelch like family member 28)
- ZFAND3 (zinc finger AN1-type containing 3)
- PGM2L1 (phosphoglucomutase 2 like 1)
- FOS (Fos proto-oncogene, AP-1 transcription factor subunit)
- PRKD3 (protein kinase D3)
- BLOC1S5 (biogenesis of lysosomal organelles complex 1 subunit 5)
- ATG4D (autophagy related 4D cysteine peptidase)
- ASF1A (anti-silencing function 1A histone chaperone)
- ATL2 (atlastin GTPase 2)
- TSPAN3 (tetraspanin 3)
- PHF6 (PHD finger protein 6)
- FAM76B (family with sequence similarity 76 member B)
- PDE4D (phosphodiesterase 4D)
- TOX (thymocyte selection associated high mobility group box)
- GABRA1 (gamma-aminobutyric acid type A receptor subunit alpha1)
- PPP2CA (protein phosphatase 2 catalytic subunit alpha)
- AZIN1 (antizyme inhibitor 1)
- ASXL3 (ASXL transcriptional regulator 3)
- GDI2 (GDP dissociation inhibitor 2)
- GALNT3 (polypeptide N-acetylgalactosaminyltransferase 3)
- SOCS2 (suppressor of cytokine signaling 2)
- RP1-170O19.20
- MARCHF7 (membrane associated ring-CH-type finger 7)
- DNAJC5 (DnaJ heat shock protein family (Hsp40) member C5)
- CDK6 (cyclin dependent kinase 6)
- TET3 (tet methylcytosine dioxygenase 3)
- PDE3A (phosphodiesterase 3A)
- FYB1 (FYN binding protein 1)
- TMED7 (transmembrane p24 trafficking protein 7)
- ATP2B2 (ATPase plasma membrane Ca2+ transporting 2)
- GALNT7 (polypeptide N-acetylgalactosaminyltransferase 7)
- MYCBP (MYC binding protein)
- TOP1 (DNA topoisomerase I)
- MNT (MAX network transcriptional repressor)
- FBN2 (fibrillin 2)
- CTDSPL2 (CTD small phosphatase like 2)
- AEBP2 (AE binding protein 2)
- LMO4 (LIM domain only 4)
- PDE4A (phosphodiesterase 4A)
- PAK5 (p21 (RAC1) activated kinase 5)
- BMPR1A (bone morphogenetic protein receptor type 1A)
- TENT2 (terminal nucleotidyltransferase 2)
- SYT14 (synaptotagmin 14)
- PRKAR2A (protein kinase cAMP-dependent type II regulatory subunit alpha)

Score weaker than -0.2, or not scored (284):
AAK1, ADCYAP1R1, AFF3, AGO3, AGPS, ANK1, ANK2, ANKRD13C, ANKRD50, ANOS1, AP3M1, ARF6, ARHGEF38, ARID4A, ARRDC3, ASH1L, ATAD1, ATP11A, ATP7A, ATRX, ATXN1, ATXN1L, B3GAT2, BAZ2A, BBC3,
BBX, BICD2, CACNA2D1, CACNA2D2, CADM1, CAND1, CANX, CBFA2T2, CCND2, CDH8, CDS2, CECR2, CHD7, CHD9, CILK1, CKB, CLYBL, CNIH1, CNOT1, CSNK1G1, CSRNP3, CTNNB1, CTTNBP2NL, CUL3, CYRIB,
DAB1, DCAF12, DCC, DDX3X, DHX15, DIP2C, DMD, DNAAF9, DNM3, DPP6, DPY19L1, DPYSL5, DTX3, DVL1, DYNLL2, ECE1, EDC3, EIF1, EIF4B, ELAVL2, ELP4, EMX1, ENAH, ESRRG, EYA3,
EYA4, FAM110B, FAM168A, FAT3, FBXL16, FBXL7, FOXO1, FOXP1, FOXP2, FRMD4A, FUBP3, GABBR2, GABRA3, GABRB1, GALNT13, GJA9, GLCCI1, GLG1, GLI2, GNAL, GNB1, GRIN2A, GRM1, GTF2A1, HCN1,
HCN4, HDGF, HEG1, HIPK1, HIPK2, HIVEP3, HMGCR, HNRNPF, HNRNPU, HOMER1, HOXA9, HOXD12, HS2ST1, IGF1R, IGFBP5, INO80D, IRAG1, ITGB8, JAKMIP2, KAT6A, KAT6B, KBTBD8, KCNB1, KCND3, KCTD12,
KCTD15, KCTD16, KDM3B, KDM6B, KDM7A, KIAA1549, KIF26B, KIF3A, KIF5C, KLC2, KLF7, KMT2D, KTN1, LANCL3, LARP4B, LHX1, LLGL1, LONRF3, LSAMP, MAP2, MAPK8, MBD1, MCFD2, MDGA2, MEIOC,
MEX3A, MEX3B, MFSD6, MGA, MGAT4A, MIDN, MIER3, MLLT10, MPND, MRPS25, MSH6, MTMR2, MYBL1, MYLK, MYOCD, NCOA2, NEGR1, NEXMIF, NFAT5, NFIA, NFIB, NOL7, NOTCH1, NPTX1, NRK,
NUFIP2, NXPH1, NYAP2, OTUD7B, PAX2, PCDH7, PCDH9, PCF11, PCSK5, PLXNC1, PPARGC1A, PRDM10, PRDM15, PRKCA, PROSER1, PSME4, PTPN4, PTPRD, PTPRF, PTPRJ, PTPRS, PURB, QKI, RAB18, RAP1B,
RBFOX2, RBMS3, RLIM, ROCK1, ROCK2, RORB, RSBN1L, RTF1, RUNX1, SCN1A, SCN3A, SCN4B, SEPTIN6, SESN3, SHC3, SHROOM4, SIAE, SIK2, SLC23A2, SLC24A4, SLC25A16, SLITRK4, SMARCA4, SOCS7, SOX1,
SOX5, SPCS3, SPRED1, SRSF1, SRSF10, SSPN, ST8SIA3, STK24, STRBP, STT3B, STX7, STXBP5L, SV2A, TAF13, TAOK1, TCF12, TCF3, TET2, THBS1, TIA1, TM9SF4, TMCC1, TMEM107, TMEM135, TMEM200C,
TNIK, TNR, TPM3, TRAF3, TRIM71, TSC22D2, TSPAN14, TSPAN5, TXLNG, U2SURP, UBE2E3, UBE2N, UBR3, USP13, USP24, USP49, VPS54, WASHC4, WDR26, XPO4, YAF2, ZBTB10, ZBTB20, ZC3H6, ZEB2,
ZFX, ZIC1, ZNF367, ZNF385D, ZNF470, ZNF532, ZNF638, ZNF770, ZNF804B

microRNA family: miR-139-5p (seed CUACAGU)
Members: hsa-miR-139-5p UCUACAGUGCACGUGUCUCCAGU
